GPR78 IDG GPCR ARCHS4 coexpression
Homo sapiens, Enrichr library ARCHS4 IDG Coexp

Set type: genes whose expression correlates most with the named gene across public RNA-seq samples
Resource: http://amp.pharm.mssm.edu/archs4

Genes (299):
AAK1, ABCC13, AC004386.4, AC108938.5, ACER2, ACKR2, ADAM12, ADAM19, ADAMTSL4, AFF1, AL672296.1, ALPP, AMOTL1, ANKRD13C, AOC1, API5, ARL6IP1P2, ARL6IP1P3, ARMH4, ATG9B, AZIN1, BCAR3, BMP1, BRCA2, C11orf71,
C1orf115, C6orf132, C9orf85, CAMSAP1, CAPN6, CASP14, CCDC77, CCSAP, CD99L2, CDCA8, CDYL2, CECR7, CEMIP2, CEP164P1, CEP95, CGA, CHSY3, CNOT12, CNOT9, COBLL1, COQ8B, CPZ, CREB3L2, CRIM1, CRIPAK,
CRYBG2, CRYZL1, CSH1, CSHL1, CTD-2015B23.2, CYP11A1, CYP19A1, CYP4F11, CYTH3, DACT2, DAPK1, DDAH1, DHDDS, DLG5, DLX2, DLX5, DNAJA2, DNAJC3, DNMT3A, E2F7, EBI3, EFHD1, EGFL6, EIF2B2, ELOA2,
ELOA3BP, ENDOU, EPAS1, EPS8L1, EPS8L2, ERCC3, ERVV-1, ERVW-1, EXOC6B, EXPH5, FAM13A, FAM220A, FBH1, FBXO11, FBXW11, FER1L4, FLT1, FLT4, FOXB1, FOXO4, FOXQ1, FTLP6, FURIN, GABRE, GALNTL5,
GALNTL6, GAPDHP52, GDPD5, GH2, GLDN, GPR153, GRAMD2A, GRHL1, GSC, GSE1, GSTO2, H2BW2, HACL2, HSD17B1, HSD17B1P1, HSD3B1, HSPD1P11, IMP4, ING1, INHBA, INO80C, IQCF3, ISM1, ISM2, JCAD,
KCTD1, KHDC4, KISS1, KPNA4, KRT7, LAMA2, LAMA5, LAMC3, LIMD1, LMOD1, LNPEP, LRIG3, LSM1, LSM12, LTO1, LVRN, LYVE1, MAB21L4, MAFK, MAN1C1, MAPK1IP1L, MARCHF6, MBNL3, MC1R, METTL16,
MFSD2A, MMP11, MON2, MPRIP, MSANTD4, MTMR4, MUC15, MUC20, MYORG, N4BP3, NALF2, NECAP1P2, NECTIN3, NECTIN4, NEURL4, NIBAN2, NKX2-1, NSL1, NTM, NUMBL, OCA2, ODF2L, OR6W1P, OTX2, PA2G4P1,
PACS1, PADI1, PAK6, PAPOLG, PAPPA, PAPPA2, PCBP2, PCDH1, PDS5A, PDS5B, PDZD2, PGF, PHLDB2, PLAC1, PLEKHA1, PLEKHA6, PLEKHG6, POLD3, POU3F4, PRKCZ, PRSS55, PSG1, PSG11, PSG3, PSG4,
PSG5, PSG6, PSG7, PSG8, PSG9, RASA1, RDH13, RECQL5, REEP3, RHOBTB1, RHOBTB3, RIPK4, RNF103, RP1-152L7.5, RP1-168P16.3, RP11-1018J11.1, RP11-10O17.1, RP11-1223D19.2, RP11-123K3.4, RP11-330C7.3, RP11-403I13.4, RP11-624D20.1, RP11-64D22.5, RP11-77K12.7, RP11-841C19.1,
RP11-84A14.6, RP13-39P12.2, RP3-449O17.1, RP5-966M1.7, RTL1, RUFY3, SAMD4B, SASH1, SAV1, SDC1, SEMA3B, SH3TC2, SIGLEC6, SLC2A1, SLC43A2, SLC4A5, SMC6, SNRPEP10, SOX11, SP2, SP6, SPINT1, SPTLC3, STRA6, STS,
SVEP1, SYDE1, TACSTD2, TAOK1, TATDN2P2, TBC1D23, TBX3, TDRD1, TEAD3, TFPI2, TGFBR3, TGM2, THRAP3, TIAL1, TIMM17A, TINAGL1, TINCR, TLE3, TMEM139, TMEM184A, TMEM247, TNS3, TPK1, TRA2A, TRIM33,
TRIM40, TRPC1, TRPV6, U2SURP, UBAP2, UPF3B, UPK2, USP43, VGLL1, VGLL3, VPS26A, WNT3A, XAGE2, XKR3, YAP1, ZBTB45P1, ZBTB48, ZC3H4, ZFAT, ZFTA, ZIK1P1, ZIM2, ZNF57, ZNF670-ZNF695
